Organism: Homo sapiens
Source: HGNC gene groups

Members (21):
- ARHGAP1 (Rho GTPase activating protein 1)
- ARHGAP8 (Rho GTPase activating protein 8)
- ATCAY (ATCAY kinesin light chain interacting caytaxin)
- BNIP2 (BCL2 interacting protein 2)
- BNIPL (BCL2 interacting protein like)
- CLVS1 (clavesin 1)
- CLVS2 (clavesin 2)
- GDAP2 (ganglioside induced differentiation associated protein 2)
- KALRN (kalirin RhoGEF kinase)
- MCF2 (MCF.2 cell line derived transforming sequence)
- MCF2L (MCF.2 cell line derived transforming sequence like)
- MCF2L2 (MCF.2 cell line derived transforming sequence-like 2)
- MOSPD2
- NF1 (neurofibromin 1)
- PRUNE2 (prune homolog 2 with BCH domain)
- PTPN9 (protein tyrosine phosphatase non-receptor type 9)
- RLBP1 (retinaldehyde binding protein 1)
- SESTD1
- TRIO (trio Rho guanine nucleotide exchange factor)
- TTPA (alpha tocopherol transfer protein)
- TTPAL (alpha tocopherol transfer protein like)

Further genes annotated to more specific terms (6):
SEC14L1, SEC14L2, SEC14L3, SEC14L4, SEC14L5, SEC14L6

Gene group: CRAL-TRIO lipid binding domain containing
References: PMID:12767229.
Identifier: HGNC group 3691
Child terms with annotated genes: SEC14 family (SEC14) (6)
